PHF1 (Homo sapiens): relations recorded in MSigDB transcription factor motif sets

PHF1 has its expression controlled by AHR; ESR1; GTF3A; NRF1; PAX4; REPIN1; SP1; TCF3; ZEB1.